Organism: Homo sapiens
Source: Enrichr library Rummagene signatures
Set type: gene sets mined from supplementary tables of open-access papers
Resource: https://rummagene.com/

Labelled down (16):
ALOX15, CYP1A2, CYP2C18, CYP2C19, CYP2C9, CYP2E1, CYP3A43, CYP3A5, JMJD7-PLA2G4B, PLA2G12A, PLA2G12B, PLA2G2C, PLA2G2F, PLA2G4A, PLA2G4B, PLA2G6

Set: PMC8058711-thnov11p5831s3.xls-Kegg down-KEGG LINOLEIC ACID METABOLISM
Study: PMC8058711
